lateral mesoderm
Danio rerio, FishEnrichr library Phenotype GeneRIF

Set type: genes linked to the term through PubMed papers that mention both

Genes (12):
- pitx2 (paired-like homeodomain 2)
- spaw (southpaw)
- fli1 (Fli-1 proto-oncogene, ETS transcription factor)
- gdf3 (growth differentiation factor 3)
- klf8 (KLF transcription factor 8)
- wnt8a (wingless-type MMTV integration site family, member 8a)
- lef1 (lymphoid enhancer binding factor 1)
- efnb1 (ephrin B1)
- sb:eu779 (sb:eu779)
- tdgf1 (teratocarcinoma-derived growth factor 1)
- ndr1 (nodal-related 1)
- dyrk2 (dual specificity tyrosine phosphorylation regulated kinase 2)
